Organism: Schizosaccharomyces pombe
Source: PomBase single-locus phenotype annotations

Genes whose perturbation gives this phenotype (6):
- rec12 (DNA topoisomerase type II (DSB-forming) Rec12/Spo11): rec12-Y98F (amino_acid_mutation, Not assayed or wild type, microscopy) PMID:21920317; rec12delta (deletion, microscopy) PMID:25579976; rec12delta (deletion, microscopy) PMID:21920317
- sgo1 (shugoshin Sgo1): sgo1delta (deletion, microscopy) PMID:25579976; sgo1delta (deletion, cell growth assay) PMID:14730319
- rec7 (meiotic recombination protein Rec7): rec7delta (deletion, microscopy) PMID:21920317
- rec11 (meiotic cohesin complex STAG protein Rec11): rec11-10D (amino_acid_mutation, Not assayed or wild type, Other) PMID:25993311; rec11-10A (amino_acid_mutation, Not assayed or wild type, Other) PMID:25993311
- spo6 (Spo4-Spo6 kinase complex regulatory subunit Spo6): spo6delta (deletion, microscopy) PMID:23370392
- spo4 (serine/threonine protein kinase (DDK family) Spo4): spo4delta (deletion, microscopy) PMID:23370392

Phenotype: normal chromosome disjunction at meiosis I
A cellular process phenotype in which homologous chromosome segregation, or disjunction, is normal (i.e. indistinguishable from wild type).
Identifier: FYPO:0002219
Synonyms: normal chromosome disjunction at first meiotic nuclear division; normal homologous chromosome segregation
Parent terms: is a normal meiotic cell cycle process
